# HDAC1 mouse

Organism: Mus musculus
Source: Enrichr library TRRUST Transcription Factors 2019
Set type: curated targets of a transcription factor
Resource: https://www.grnpedia.org/trrust/

Genes (28):
- Cdc25a (cell division cycle 25A)
- Bglap (bone gamma carboxyglutamate protein)
- Spp1 (secreted phosphoprotein 1)
- Star (steroidogenic acute regulatory protein)
- Il6 (interleukin 6)
- Sp1 (trans-acting transcription factor 1)
- Nfkbia (nuclear factor of kappa light polypeptide gene enhancer in B cells inhibitor, alpha)
- Il12b (interleukin 12b)
- Fshr (follicle stimulating hormone receptor)
- Reck (reversion-inducing-cysteine-rich protein with kazal motifs)
- Cdkn1b (cyclin dependent kinase inhibitor 1B)
- Fas (Fas cell surface death receptor)
- Pparg (peroxisome proliferator activated receptor gamma)
- Comp (cartilage oligomeric matrix protein)
- Cdkn1a (cyclin dependent kinase inhibitor 1A)
- Ccl5 (C-C motif chemokine ligand 5)
- Rhox5 (reproductive homeobox 5)
- Nos2 (nitric oxide synthase 2, inducible)
- Rbl2 (RB transcriptional corepressor like 2)
- Ppp2ca (protein phosphatase 2 (formerly 2A), catalytic subunit, alpha isoform)
- Epcam (epithelial cell adhesion molecule)
- Jun (Jun proto-oncogene, AP-1 transcription factor subunit)
- Nfya (nuclear transcription factor-Y alpha)
- Akap12 (A kinase anchor protein 12)
- Cebpb (CCAAT/enhancer binding protein beta)
- Cd1d2 (CD1d2 antigen)
- Csn2 (casein beta)
- Ar (androgen receptor)
